GO term: tRNA 5'-end processing
Species: Homo sapiens
Database: Gene Ontology annotations
Description: The process in which the 5' end of a pre-tRNA molecule is converted to that of a mature tRNA.
Identifier: GO:0099116
Synonyms: tRNA 5' processing
Parent terms: is a RNA 5'-end processing; is a tRNA processing
Child terms with annotated genes: tRNA 5'-leader removal (13); mitochondrial tRNA 5'-end processing (3)
Aspect: biological process
Evidence codes: IBA biological aspect of ancestor

Genes annotated directly (1):
- THG1L (tRNA-histidine guanylyltransferase 1 like): involved in, IBA

Further genes annotated to more specific terms (15):
POP1, PRORP, POP5, POP4, RPP30, RPP38, RPP25L, POP7, HSD17B10, RPP40, RPP21, RPP14, RPP25, SSB, TRMT10C
